Organism: Canis lupus familiaris
Source: Gene Ontology annotations
Aspect: biological process
Evidence codes: IEA electronic annotation

Genes annotated directly (1):
- ZFP36 (ZFP36 ring finger protein): involved in, IEA

Further genes annotated to more specific terms (5):
- CNOT4 (CCR4-NOT transcription complex subunit 4)
- DCP1A (decapping mRNA 1A)
- DCP1B (decapping mRNA 1B)
- EDC3 (enhancer of mRNA decapping 3)
- EDC4 (enhancer of mRNA decapping 4)

GO term: nuclear-transcribed mRNA catabolic process, deadenylation-independent decay
A pathway of degradation of nuclear-transcribed mRNAs that proceeds through a series of steps that is independent of deadenylation, but requires decapping followed by transcript decay, and that can regulate mRNA stability.
Identifier: GO:0031086
Synonyms: deadenylation-independent mRNA decay; deadenylylation-independent mRNA decay; mRNA breakdown, deadenylation-independent decay; mRNA catabolic process, deadenylation-independent; mRNA catabolic process, deadenylylation-independent; mRNA catabolism, deadenylation-independent
Parent terms: is a nuclear-transcribed mRNA catabolic process
Child terms with annotated genes: deadenylation-independent decapping of nuclear-transcribed mRNA (5)
